Organism: Homo sapiens
Source: Harmonizome dataset GO Biological Process Annotations 2023
Set type: biological process
Association: gene-biological process associations from curated gene annotations
Measurement: association by literature curation

Genes (11):
- RAB27A (RAB27A, member RAS oncogene family)
- KIF5B (kinesin family member 5B)
- SYNJ1 (synaptojanin 1)
- TOR1A (torsin family 1 member A)
- SNAPIN (SNAP associated protein)
- TMEM230 (transmembrane protein 230)
- KIF5C (kinesin family member 5C)
- KIF5A (kinesin family member 5A)
- CDK5 (cyclin dependent kinase 5)
- DNM2 (dynamin 2)
- SPG11 (SPG11 vesicle trafficking associated, spatacsin)

Gene set: synaptic vesicle transport
The directed movement of substances in synaptic membrane-bounded vesicles within the neuron along the cytoskeleton either toward or away from the neuronal cell body. (Gene Ontology, GO_0048489)
Link: http://amigo.geneontology.org/amigo/term/GO_0048489
